Category: Proteolysis proteasome: E3: HECT
Species: Caenorhabditis elegans
Database: WormCat

Genes (3):
hecw-1, eel-1, hecd-1
